TG(20:3(5Z,8Z,11Z)/22:6(4Z,7Z,10Z,13Z,16Z,19Z)/20:3n6)
Homo sapiens, Harmonizome dataset HMDB Metabolites of Enzymes

Link: http://www.hmdb.ca/metabolites/HMDB51379
Set type: metabolite
Association: protein-metabolite associations by manual literature curation
Measurement: association by literature curation

Genes (34):
APOA1, APOA4, APOA5, APOB, APOC3, APOE, CD36, CEL, CES1, CETP, CPT1A, CPT1B, CPT2, DGAT1, DGAT2, LIPA, LIPC, LIPE, LIPF, LIPG, LPL, MGLL, MOGAT1, MOGAT2, MOGAT3,
MTTP, P4HB, PLB1, PNLIP, PNLIPRP1, PNLIPRP2, PNPLA3, PNPLA4, SLC27A1
